# JDP2 (Jun dimerization protein 2)

Organism: Homo sapiens
Source: ChEA3 tissue library, brain
Content: genes co-expressed with the factor in samples of this tissue

Co-expressed genes (300):
CHAC1, SLC7A5, KIF1C, ANXA11, BCL9L, EPAS1, SIN3B, MYH14, NBL1, AFAP1L2, CARS1, MEF2D, CEP170B, SCAF1, SNPH, CABLES1, SH3GLB2, FTH1, MAFK, INF2, PNPLA6, THY1, JADE2, RPS6KA4, KANK4,
CEBPB, FBXO44, GRINA, FKBP8, AP000350.6, PPL, PFKP, PNMA8B, FBXO2, TUBA4A, DGKZ, TOM1L2, ZBTB4, LAMP1, GARS1, FURIN, NFIC, MBOAT7, RNF187, MED15, PCK2, DNAJC5, CEND1, EPS8L2, PLEC,
LMTK3, NCOR2, GIPC1, KRT8, MINK1, JPH3, TNFSF12, MAP2K2, NCOA7, PITPNM2, CBX6, GRK2, TMEM54, OPTN, RUNDC3A, RIPOR1, BNC1, SLC7A1, ARHGEF17, ARHGDIG, UCHL1, MAPRE3, SYNPO, IQSEC2, SPATA20,
TMEM179, C20orf204, CALY, KLF16, TNK2, LY6E, ATXN7L3, PANX2, MGLL, TOLLIP, ATP2B3, ANKH, AHNAK, ZFYVE28, CAPNS1, ABHD8, AARS1, PRKAR1B, ILRUN, GOLGA7B, KNDC1, GIT1, ABHD12, ANXA6, CEBPA,
MTSS2, CHMP4B, COL16A1, NUCB1, ELK1, KRT18, GNAO1, LYNX1, MAFG, TMEM59L, ARHGEF4, KLHDC3, CAMKK1, ZER1, NOMO2, OGDHL, PACS1, ITM2C, BEGAIN, KCNAB2, GRIN1, MAP3K10, FAIM2, DLGAP3, PPP1R9B,
PITPNM3, CTSD, CAMK2G, CC2D1A, RAB11FIP4, CDK5R2, FLOT1, BTBD2, EHD3, ASPNAT, SIRPA, TAP2, PIP5K1C, SPTBN4, CAMTA2, DMTN, CDH3, CLEC2L, SYT7, ARHGEF2, NHERF2, EPDR1, ACTN1, YPEL3, VAMP2,
ZBTB7A, SULT4A1, KCNC3, EPB41L1, ZBTB7B, CTIF, PPP1R12C, SLC16A3, ABR, NCDN, KLC2, TESK1, MFSD6, PRR15, CDS1, NPTN, ENPEP, CABP1, DIRAS1, WBP2, FBXO41, CARMIL2, CTSF, GAS2L1, KCNJ9,
KLF9, SYNGR3, EVI5L, MT-ND3, NCS1, GPR162, TRIB3, PPP6R1, THRA, HCN2, CLSTN1, EEF1A2, DLG4, MEGF8, ARHGEF25, GOT1, ADGRL1, SPOCK2, NEURL1, PRNP, PDE4A, DNAJB2, ELFN2, DPP7, PACSIN1,
SCAMP5, SH3PXD2A, PPP2R2C, SPRYD3, GSK3A, HR, AGAP2, NDRG4, TMEM130, ADORA1, MAP4, FLYWCH1, ATP2B2, CRTC1, DYNC1I1, PAK6, EFHD2, KLF2, ARHGDIA, CPLX1, VWA5B2, DVL1, CAMK2B, UNC5A, CAPN1,
KIFC2, PHLDA2, MAPK3, ENTPD6, GRAMD1B, CKMT1B, RAB11FIP5, CBX7, ARF3, ITPK1, SSH3, SNCB, NPM2, SYNGR1, MAPK8IP3, MAP1LC3A, MTCH1, CPLX2, PRRT1, NFE2L1, RAP1GAP, FOSL2, PIEZO1, CACNA1I, SEPTIN5,
TLE5, MYRIP, RAB3A, AIFM3, KCNMA1, ANKRD24, IQSEC3, ATP13A2, BHLHE40, HAND1, BEND6, DSTN, GSG1L, ZC3H7B, GABARAPL1, EPHB6, PPP3R1, IQSEC1, ZBTB47, PNMA3, SHISA4, RANGAP1, ABTB1, MICAL2, ADGRB2,
PHYHIP, CORO6, NCEH1, AGAP3, ALS2CL, STX1B, GALNT9, RHBDD2, FOXO4, SH3KBP1, ITPKA, RP5-1187M17.10, COL12A1, NACC1, BCL2L2, RPH3A, SCN2B, TNFRSF21, NFIX, HAPLN4, KLC1, NGEF, RAP1GAP2, ATP2A2, SLC12A5
